negative regulation of transcription by RNA polymerase II
Xenopus tropicalis, Gene Ontology annotations

Any process that stops, prevents, or reduces the frequency, rate or extent of transcription mediated by RNA polymerase II.

Identifier: GO:0000122
Synonyms: down regulation of transcription from RNA polymerase II promoter; down-regulation of transcription from RNA polymerase II promoter; downregulation of transcription from RNA polymerase II promoter; inhibition of transcription from RNA polymerase II promoter; negative regulation of transcription from Pol II promoter; negative regulation of transcription from RNA polymerase II promoter
Parent terms: is a regulation of transcription by RNA polymerase II; is a negative regulation of DNA-templated transcription
Regulates: negatively regulates transcription by RNA polymerase II
Child terms with annotated genes: negative regulation of termination of RNA polymerase II transcription (1)
Aspect: biological process
Evidence codes: IBA biological aspect of ancestor; IEA electronic annotation; IMP mutant phenotype; ISS sequence or structural similarity

Genes annotated directly (9):
- hes1 (hes family bHLH transcription factor 1): acts upstream of or within, ISS; IEA | involved in, IBA
- hes4 (hes family bHLH transcription factor 4): acts upstream of or within, ISS; IEA | involved in, IBA
- hes7 (hairy and enhancer of split 7, gene 1): acts upstream of or within, ISS; IEA
- hey1 (hes related family bHLH transcription factor with YRPW motif 1): acts upstream of or within, ISS; IEA
- id2 (inhibitor of DNA binding 2): acts upstream of or within, IEA; ISS | involved in, IBA
- id3 (inhibitor of DNA binding 3, HLH protein): acts upstream of or within, IEA; ISS | involved in, IBA
- osr1 (odd-skipped related transcription factor 1): acts upstream of or within, ISS; IEA | involved in, IBA
- ventx1.2 (VENT homeobox 1, gene 2): acts upstream of or within, IMP PMID:12050139
- wt1 (WT1 transcription factor): acts upstream of or within, ISS; IEA

Genes annotated directly: acts upstream of or within, IEA (58):
cdc73, ctnnbip1, dr1, drap1, gzf1, hdac4, hdac5, hdac7, hes5.3, hes5.5, hes5.7, hes5.9, hic1, hic2, kdm1a, LOC100485704, LOC100486155, LOC100486202, LOC100486443, LOC100488076, LOC101730917, LOC101731131, LOC101731631, LOC101731710, LOC101731727,
LOC101731927, LOC101733242, LOC105947729, LOC108644510, LOC108644779, LOC108647920, LOC108648780, LOC116408883, LOC116410816, LOC116411484, LOC116411608, LOC116411612, mxd1, ncor1, prdm1, rbpj, rreb1, sall1, sema4d, spdef, sufu, taf3, uxt, XB5970036, zbtb42,
zeb1, zeb2, zhx2, znf182, znf44, znf585a, znf613l, znf649

Genes annotated directly: acts upstream of or within, ISS | involved in, IBA (4):
insm1 flcn sox3 sox14

Genes annotated directly: acts upstream of or within, ISS (19):
- cnot1 (CCR4-NOT transcription complex subunit 1)
- ctr9 (CTR9 homolog, Paf1/RNA polymerase II complex component)
- irx1 (iroquois homeobox 1)
- hesx1 (HESX homeobox 1)
- impact (impact RWD domain protein)
- aurkb (aurora kinase B)
- loxl2 (lysyl oxidase like 2)
- paf1 (PAF1 homolog, Paf1/RNA polymerase II complex component)
- irx3 (iroquois homeobox 3)
- ripply3 (ripply transcriptional repressor 3)
- hhex (hematopoietically expressed homeobox)
- hdac3 (histone deacetylase 3)
- tcf21 (transcription factor 21)
- nr2c1 (nuclear receptor subfamily 2 group C member 1)
- tfap2b (transcription factor AP-2 beta)
- foxd1 (forkhead box D1)
- lbx1 (ladybird homeobox 1)
- cpeb3 (cytoplasmic polyadenylation element binding protein 3)
- sap30l (SAP30-like)

Genes annotated directly: acts upstream of or within, IEA | involved in, IBA (30):
bhlhe40, bhlhe41, esr-5, gatad2a, gatad2b, helt, hes2, hes3, hes5, hes5.10, hes5.2, hes5.4, hes5.8, hes6, hes6.2, hes7.2, hexim1, hey2, id4, LOC549508, lyar, mecp2, ncor2, nfx1, nr0b1,
nr2f6, pcgf2, sin3a, wwp2, zfpm1

Genes annotated directly: involved in, IBA (109):
zbtb48, cabin1, nr1h5, mta1, sox21, mier3, ldb2, ripply2.2, sox1, maz, XB5772961, mta2, mier2, nr2f1, zgpat, mbd2, znf33b, insm2, ppard, LOC116411532, eed, pparg, LOC101733652, tgif2, phf12,
osr2, LOC101731177, per2, sox12, cbx7, thra, sirt6, cbx4, gata4, nr1h4, sox9, nr1i3, brms1, patz1, kank2, gata3, kcnip3, nrip1, nr1i2, bend3, mier1, lrrfip1, LOC105945500, sox15, per3,
sox2, skor1, uri1, syngr2, zfpm2, ddit3, n4bp2l2, LOC100216020, atxn1l, nr1d2, bcor, suds3, sox10, ski, gata5, ldb1, ppara, sin3b, pias1, dnajb4, lin37, macroh2a1, sox11, LOC116407567, gata1,
cbx8, nr0b2, gata2, per1, thrb, LOC101730425, cbx6, skil, nr1h2, LOC108645272, dlst, macroh2a2, nr1d1, vdr, sox8, sap130, pias3, LOC100493516, LOC101733186, dmap1, gata6, sox4, skor2, ehmt2, pcgf1,
bmi1, bcorl1, brms1l, ehmt1, mbd3, tgif1, zbtb41, zbtb26, nr2e1

Further genes annotated to more specific terms (1):
- scaf4 (SR-related CTD associated factor 4)
